Set: HCC1171
Species: Homo sapiens
Database: Harmonizome dataset Klijn et al., Nat. Biotechnol., 2015 Cell Line Gene Expression Profiles
Set type: cell line
Association: gene-cell line associations by differential expression of gene across cell lines
Measurement: gene expression by RNA-seq

High expression (783):
LINC00910, TSC22D1-AS1, ZNF574, ZNF526, SMG5, LMNA, TOP1, SLCO4A1-AS1, TEX261, CDC42EP3, SLCO4A1, ENG, ASH1L-AS1, TPM3, TMEM79, RTEL1, ABHD16B, SPRED3, RTEL1-TNFRSF6B, DBF4B, HIPK2, LOC100630918, CCDC142, MRPS35, SF3B4,
CCDC137, GPATCH4, ERGIC2, EPN1, TNFRSF6B, ZNF576, HSPBP1, TMEM131, DUSP12, PLXNA1, FGFR1OP2, ERF, DNTTIP1, ZFYVE28, LINC00235, DNMBP-AS1, MED21, INTS13, LOC642852, LIX1L, CIC, CYP1B1, MRPL38, MPRIP, OAZ3,
ALYREF, PRPF31, ENO1, STMN3, TOMM40, ZSWIM1, ZNF530, SLX9, IGF2BP3, SPRED2, LOC100652758, PRKCA, DNMBP, PFDN2, ZNF787, URB1-DT, POLE4, GGN, EID2B, MRPL53, NBPF15, SCARF1, LOC257396, MRPL9, ETFRF1,
LOC100129917, CCDC91, NR1I3, SNAPIN, TOMM40L, TM7SF3, DMAC2, PLXND1, ARFRP1, LOC100506606, EVPL, KCNN4, GPATCH1, STRN4, CRTC2, MRPL24, CNOT3, TBC1D8, MTG2, ZNF544, KIF18B, ADRM1, KIRREL1, NPAS2, CIART,
OPA3, ZNF598, NIT1, GFER, KMT2E-AS1, RAB35, KRAS, NR1H2, CHMP6, SMG9, ZNF853, POLDIP2, SRP68, PHF12, ARHGEF2, JMJD6, CKS1B, SLC19A1, NOTCH2NLA, DEDD2, TELO2, HNRNPUL1, NETO2, UBQLN4, DDX41,
MSTO1, LINC01547, DHX35, NCOR2, TSR3, TAGLN2, CENPO, ZNF205, KLHL42, AATF, ACAD8, RPTOR, SLC2A4RG, ZFAND2B, PPP1R12C, OGFR, PPFIBP1, FAR2, DAP3, NLE1, ZNF579, NOC4L, ACOX2, BAIAP2-DT, TIGD1,
LOC100128105, TARS2, LARP1, ATG16L1, EXOC3-AS1, LMAN2L, LOC100506286, ZNF444, ACTN4, AUP1, FKRP, POLR3C, PMVK, RNF115, PRCC, BCAT1, TEN1, ZBED8, LRATD2, CARD19, CFP, MT-TC, SMYD5, PPP6R1, STX1A,
LOC100287808, TSEN34, BCL9, MRPL12, MTX1, AP2B1, MT-TY, ETV1, AFAP1-AS1, MSX1, MSL3B, H2AC20, CAPG, BOLA3, PDCD5, ARL16, UQCC1, LIMK1, MRGBP, CCT3, NHERF2, IRS1, C19orf47, RUNDC1, DUSP6,
LINC-PINT, MAP4K4, REP15, LOC100505771, DDX54, SLC25A44, PHLDA2, PEA15, HDGF, ZNF154, NUBP2, AK1, PEX11B, TIGD6, ETV3, PSMG3-AS1, GTF3C2-AS1, GJD3, DNAAF19, RASSF8, ZNF335, BCS1L, VPS72, UQCC4, CFAP73,
NBN, MBIP, ERAL1, ZGPAT, PPM1G, GAS2L1, SLC30A6, ACP6, ZNF551, WDR4, YIF1B, FCRLB, NUDT17, SMURF2, ADGRF3, EGLN2, CCDC97, GPATCH11, B4GALNT3, ASXL2, ARHGEF1, FOXK1, HROB, ARHGAP27P1, ANTXR2,
DEDD, TEN1-CDK3, PPP2R3C, SYNJ2, FBXO17, C11orf68, LOC100286925, MRPL28, LINC00482, TACO1, POLR1G, GPN1, ERCC1, KIRREL2, SLC4A1AP, NOP14-AS1, ASH1L, SIPA1L3, MTLN, LOC100133091, C10orf55, RIN1, COL6A1, UNC13D, CTU2,
ZEB1-AS1, RITA1, SLC20A1, CC2D2A, MTSS2, ADAM8, ACHE, CASKIN2, ZFP41, RBL1, MLX, ACO1, SUPT5H, RNF32-DT, TGFBRAP1, PEX19, SAMD10, TRMT61A, PRPF3, BAIAP3, POLD1, SAP30BP, USP39, PPP1R35, LSM12,
PXN-AS1, RARA, STK16, PRR7, MRPS12, CASKIN1, PLAU, PRR7-AS1, NECTIN2, POLR3GL, BLOC1S3, LOC652276, PMF1-BGLAP, IRS2, PIGM, PMF1, AXL, SLC39A1, CLPTM1, DCTN1, ZFAND2A, NBPF12, FAAP24, MSTO2P, SNX8,
RGS9BP, LOC100507634, WDR54, ZACN, C12orf43, GSK3A, LOC100132272, CCDC106, HGS, SAP30L-AS1, LINC00674, CALHM2, DHX8, DNAJC5, FLAD1, TEFM, AARSD1, NFKBIB, TRIM47, MRPS5, SYNE1, LOC100287042, MAPKAPK3, EFTUD2, PSMC5,
MED22, DEF8, MEGF8, GTF3C2, HTRA2, RCC1L, RAB4B-EGLN2, MAP3K14, DIDO1, ITGB1BP1, VPS45, DDX51, LOC100506473, TPD52L2, PSMD8, NIBAN2, METTL2A, RNF25, THAP4, ENO1-AS1, TSLIG3C, ATP2B1-AS1, MRPL10, LOC153684, TXNDC9,
TBXAS1, PPM1F, USF1, TIMM50, WDR35, SUPT6H, FHOD1, RPH3AL, SDSL, PAK4, RBM42, SNX21, PAF1, GPS1, SNHG17, DNAAF5, HIF1A, SPRY1, FAF2, PSMC4, MPP2, NMT1, NDUFS4, TGOLN2, NRP1,
CILK1, NAT9, RILP, ZNF805, UBE2C, TNS2, ANKRD34A, COX11, MAFG-AS1, F2RL1, ZNF586, UHMK1, PRX, LOC646903, ITGA10, TRIM41, ANKRD27, IFITM10, SFSWAP, FOSL2, RBM8A, KRT10-AS1, ELK3, PI4KB, EIF2B4,
MRM1, MIR555, KLHL17, TMEM101, PHC2, BICD1, IFT172, KCNJ5-AS1, MAEA, KATNB1, EMC3-AS1, CUEDC1, NSRP1, DNAJC30, SFXN5, AGAP11, ERRFI1, PRR11, STX1B, PPOX, ARHGAP35, RASL11A, SERTAD1, USP40, CISD3,
BMAL2, PITRM1-AS1, MAN1B1-DT, PRELID1, MTIF2, RASA4B, NSUN5, TMEM86B, RASA4, RNF216P1, ANKRD11, LOC100507002, NOL10, TRIM52-AS1, ERVK3-1, LPCAT1, RAB34, MED29, ZNF134, AKT1S1, NGEF, CDK12, HIP1, FAAP100, PSMD4,
CRAMP1, PIGT, TIGD7, SGSH, EME2, ZNF772, NUP210L, SATB2, STK10, SLC16A3, ZNF814, EEF1A2, UBE2O, ENTREP3, PSMG3, SEMA4B, ASB3, PSMC3IP, PNO1, PIGW, TAF6, RIPOR1, METTL26, UCKL1-AS1, DNAAF10,
GPR75-ASB3, RGL1, NR1D1, COPS7B, TSPAN4, MOCS3, SPRY4, UQCC3, SYNE3, EIF6, TUBG2, SNHG11, ZC3H18, BATF2, FAH, FBXL19-AS1, NFKBIE, TCOF1, LOC554206, ERCC2, KHDC4, LOC100049716, S100A6, E4F1, UCK2,
GALK1, LOC100506634, NT5C, ODAD4, ZCCHC24, EXOC7, GON4L, CFAP184, JCAD, IGFBP4, CAPN10, ACOT8, RECQL5, IRF2BP1, LOC100506499, POLR2L, URB1, HJURP, USP36, PCGF1, AKT2, TCHP, STUB1, MIR636, SARS2,
ARHGEF11, OTUD7B, MRPL36, PFKP, STOML1, TCEA3, C19orf33, PIAS3, JPH3, UBE2S, COA3, LBX2, MED1, WIPF2, DNPEP, RAB5C, NUP85, MAD1L1, PYGO2, TMEM11, VEZF1, ROR1, CEP89, CCDC102A, RGS14,
RBPMS, TTI1, MRPL58, IQSEC2, MRPS9, IQGAP3, TGFB1, SDHC, CTNNBL1, CWC25, YTHDF1, CERS2, LOC100507507, BNIP1, LOC100294362, PLAUR, SCN1B, MERTK, BCAR1, MRPS23, STK25, LRP5, TUBG1, STC2, PLEKHG4,
CAVIN1, ABLIM3, ZNF524, IRF2BPL, SLC11A1, PVT1, DMWD, PRORP, ROCK2, IFRD2, YY1AP1, TBKBP1, ZNF865, ARHGDIA, ZBTB46, JOSD2, ATP1A3, PHB1, ROM1, MCFD2, LOC283335, EID2, TIMCC, CNPPD1, TMUB2,
RNF181, STK38L, SNHG20, SKA2, CYP2S1, GALNT10, S100A5, PRPF40B, SUSD5, NME2, PCGF2, TSLIG2, WDR62, TRIM56, PLEKHH3, RPUSD1, TMEM145, DRC10, AHDC1, FEZ2, RND2, SETD4, S100A10, TNIP2, SPATS2L,
KCTD6, MRPS7, ATP8B2, ZNF830, ITGA2, ID2-AS1, LAMTOR2, SNAPC1, DGKZ, SCAMP3, DPM3, COQ8B, NAMPT, SNHG19, HSD17B1, ZNF462, CGNL1, BRAT1, NGDN, GLMP, PSMB3, TMT1B, EHBP1L1, ENSA, RANBP6,
CLASRP, HIF1A-AS2, TNFSF12, TMC6, MIRLET7BHG, DNAH2, ORAI2, DNAI7, SFXN1, ELOB, ZNF142, LASP1, DOK1, MEF2D, TSC2, ACLY, ZNF696, EIF3B, AP2S1, SPTB, PITRM1, ZNF17, NTHL1, PIPSL, COL6A2,
HIC1, INTS3, FAHD2A, PPP1R37, ITGA3, SMPD4, TRIP12, ZNF664-FAM101A, ISOC2, KLF10, TRAF7, NF1, MKS1, CSNK1D, RRP1, TAF15, MATK, BOLA1, CAMK1D, COPS6, E2F4, FN3KRP, DTYMK, MIR4453HG, LOC100289580,
RNF216, BOD1, RGS11, MCM3AP, TOB2P1, HPCAL1, PSMB4, CTSW, PEX12, NME1-NME2, BCL3, UFC1, NUFIP2, GMEB2, ZNF671, GRK4, MYG1, SLC49A3, TAF1C, SRRT, SCNM1, SAMHD1, CIAO1, SRD5A1, FAHD1,
RNF166, USP21, CCNJL, NCSTN, S100A16, ISG20L2, MDC1, LRRC37A4P, UBAC2-AS1, AXIN1, PTTG1IP, B4GALT3, DNAJC7, QTGAL, RPS6KA4, LTBP1, KLHL5, TBX21, ZNF547, TRIM52, URM1, CTBP1-AS, MLST8, PIP4K2B, TRAF2,
TFPT, MROH8, MED24, LRP5L, ILF2, RASL10B, SEMA6B, DENND3

Low expression (791):
CEP170, TNKS, RAB2B, SNORD99, PIP4P1, SPCS2, EEFSEC, SNORA13, TMLHE, LINC01530, ASTE1, ZNF286B, LOC100506730, ZNG1A, PLCXD1, SCYL3, ZNF558, ZNF627, HMBOX1, KRABD5, APEX1, ARR3, TOX4, ADIPOR1, EFCAB12,
METTL3, CAPN3, ABCB10, TESK2, MIR186, MIA3, ZNF100, NODAL, ZNF812P, VPS4B, ZNF317, OSGEP, ALG6, AHI1, LOC646999, RASA2, CCDC192, TBX19, SYNC, NRDC, BCL2A1, SLC33A1, YIPF1, TM2D3, SWT1,
MEI1, H2BC7, USP50, MRPL42P5, RBBP4, EFCAB11, SARAF, KYAT3, LOC645405, RLF, CCSAP, ZNF532, AKR7A3, NPIPB4, ZNF554, SATL1, LRRC57, COPB2, LOC283588, FPGT, ZNG1B, MUC6, CALML4, CHD8, KATNBL1,
DBT, SPCS2P4, POGLUT1, PHKA2-AS1, PI4KAP2, MIR637, AMY2B, VMAC, FPGT-TNNI3K, FDFT1, TMEM81, ZNF747, SERP1, BFSP2, TMEM187, MKNK1-AS1, RPAP2, SIGLEC10, DYM, EFCAB7, MIR761, NUP50-DT, WNT4, DCUN1D1, TRNAU1AP,
RAP1A, ANKRA2, KATNBL1P6, TXNDC16, SIAH2, CIMAP2, SNORD45C, NSDHL, PGBD2, FSAF1, CNTF, GPBP1L1, KCNAB1, PGBD3, CLCC1, TMEM183BP, RMC1, C18orf32, PINK1, LOC100505549, HCLS1, DORIP1, ABAT, BTF3L4, COG6,
TM2D1, UPB1, SNORA75, ACTA1, PIGX, INPP5B, DDX59, KDM4A-AS1, MKNK1, MMP19, LOC100129550, MGC15705, LOC100506990, CASP9, RAB6A, TRAF3IP3, ARPC5, TBCCD1, B3GALNT2, TXNDC12, CPT2, SGSM3, KLHL27, ZYG11B, ZNF670,
FAM20B, GOLGB1, XRN1, CDR2, RNASE4, GSK3B, FAM76A, IVNS1ABP, ECT2L, AKR1A1, SLC26A4, ZNF644, PIK3C3, CYP2D7, TTC3P1, RAB9A, AP4B1-AS1, VSIG10L, TMCC1, RWDD2A, CACNA1C, USP48, ECE2, C1QL3, DUSP16,
GTPBP8, CBLB, EIF4EBP3, ZNF791, TSNAX, H3-3A, SETMAR, KCNE2, TCP10L, GLMN, LINC01176, IQCB1, NRSN2-AS1, MIR922, GNPAT, PRO0611, C15orf61, TMEM183A, ZNF564, RPS15AP10, SLC30A5, NOMO2, MTAP, EAF1, RHCE,
TAF5L, ZNF672, AKR7L, ZNF101, TXNL1, LOC100507564, GHDC, AGO3, HGD, CDCP2, MAK, PSTPIP1, RNF103, ASAH1, DAD1, PDXDC1, RCN2, HEATR5A, TMEM59, ZNF136, DBR1, FAM120C, ZNF561, ABCD3, DNAJC15,
C1orf50, CIMIP2B, LMBRD1, NME9, ASMTL-AS1, APC, MTMR7, B4GALT4, NUP133, HSD17B4, ATP13A3, DTD2, SLFNL1-AS1, NARS1, PARP2, RNF39, STMN1, TTC13, HERC2P10, GNRHR, RABGAP1L, ANG, MTM1, KCNQ1OT1, SNORD79,
SMAD2, SNORD58C, MYBPC3, METTL17, SFT2D2, HDAC8, COG7, EPS15, ZNF124, LRRC28, ATP6V0B, RELCH, VILL, PRRC1, DEXI, SLC25A14, TOR1AIP2, CPED1, YWHAEP1, FIRRM, SDCBP2-AS1, ANKRD13C-DT, MISFA, YTHDF2, SLC35D4,
GID4, SNORA73B, ZP3, PKDREJ, EFCAB14-AS1, PROX2, RRAGB, ALPK3, LPAR2, TAB3, ZNF430, STAC3, LMO4, GRIK1, PIGN, ERCC6, ENTPD4, ZNG1F, ESCO2, IDH2, SKOR1, LOC100130987, ZNF700, HS6ST1, SNORD19,
ERP44, RSRC1, TXNDC11, MRS2, TRIM33, HNRNPH2, DMXL1, ZMYND15, WDR26, CDC73, ZNF175, DIPK1A, SLC12A2, ZFAT-AS1, STXBP3, RBM41, ZNF431, TRMO, BCKDHB, PROZ, SLC25A33, ZCCHC10, CMPK1, DNALI1, MCPH1,
CCDC126, MIR630, CRYZL1, ZNF681, PIK3R3, ANGPT2, PRDX6, MINAR1, RFTN2, DNAJB9, TAF13, FMR1, EBLN2, INTS10, TMOD4, MEAF6, PREP, PCNA, RPUSD3, CA5B, IGBP1, RBBP8, NAPA-AS1, INKA2, DTWD2,
MACO1, OCLM, VPS8, NDUFB4, ANKRD36BP1, SLC27A5, IDE, FBXO25, LOC100506538, PACC1, DNASE2, UCP3, VPS37A, NSUN4, APOOL, TSSK3, USF3, RAB41, DNHD1, ZNF559, DCTN6, LOC100507557, RMP64, RBMXL1, SYNE4,
SLC35A3, CRYGS, NTPCR, IFT25, TMEM260, IER3IP1, TRIM72, ABHD5, NPIPA2, AGL, LOC389906, OSBPL11, ZXDB, KMO, TRIM4, TARBP1, ARV1, MPND, TDP1, GLRX2, CIDEC, ZFYVE9, SSC4D, PPP3CC, ABCC5,
UQCRHL, ZNF559-ZNF177, LRRC42, SERAC1, FIG4, GK5, PALB2, FH, ZNF117, ARID3C, KCNRG, ATP11B, CCNI2, TMEM51-AS1, IMPACT, TMEM50A, OMA1, HIPK3, ALX3, ZNF343, MIR4695, SERGEF, ATG10, NRG4, EVI5L,
IL17D, HGSNAT, INE2, RBBP7, HMGCR, NSUN3, RNF13, COPG1, LOC653160, HDIP1, QTMAN, KIF27, PRKCI, HDHD2, PPCS, BOLA2, JMY, SMC1B, NENF, PTOV1, DESI2, SPRTN, MED8, SENP6, SLC22A1,
GSDMB, MCCC1, GARIN1A, ZKSCAN8P1, MIR3936HG, RNPC3, RGL4, TCEANC, GORAB, ZNF639, ABHD4, CCDC81, CP, LOC220729, KDM4A, SNORD38B, SLC26A5, SNORA31, LZTS3, HNRNPU, ADIPOR2, STAG3, DPP3, FAM149B1, LMAN1,
RAB3GAP2, MIR4749, APOM, TTC5, NCBP2, ZNF613, HMGXB4, CNOT7, LOC100652768, HECA, GGPS1, SLC25A17, CARS2, DHPS, IQCH-AS1, TMED10, FOXH1, MSRA, PCNP, NRBF2, FBXO16, CMC4, ZNF18, ZBTB25, EIF4EBP2,
ATXN10, GTF2B, SLFNL1, PIK3C2B, TMED5, PLIN2, LGALS9, KCNJ14, EOLA1, CHADL, GTPBP6, ACBD3, CCDC25, IREB2, DEPDC5, MMGT1, ACSBG1, SESN1, SNORD45A, PP2D1, ACER2, SPOCK2, HP1BP3, USP2, GMEB1,
LYG1, ATP7A, ANKS1A, PLIN5, PPM1J, SLC15A2, FOXO4, SREBF2, CDV3, GNRH1, LEPROTL1, SIRPB2, BEST1, TECR, USO1, TMEM134, ACBD6, POU5F1, ELP3, SGF29, BRCC3, NADSYN1, SNORA73A, ZNF439, MALT1,
ZXDA, PPP1R2, SLC71A1, PROM2, ZNF20, PDIA3, AMHR2, HTATSF1, KIZ, GMDS, DRAM2, SULT1A2, GPATCH2, MBD2, HACD2, CCNB1IP1, EAF2, NUDT18, ZCCHC3, CCDC191, ALDH4A1, MBLAC2, RPL23AP53, CATSPERH, KIAA1614,
LRRC8D, INTS9, PJA2, TFG, IQCK, UBE2A, PEX11A, SLC19A2, DHDH, SBF2, B3GAT3, NPPA, NMRK1, MIR639, TAF11, ATP9B, PEX1, NID2, PIM1, CHKA, FMR1-AS1, MIRLET7D, TMOD1, LOC649330, UBR2,
KLHL22, PPM1L, SUSD6, ZMYM6, B3GAT2, MIR4680, SPTLC2, WARS2, CRLS1, FAM53C, SPDYE1, UBOX5-AS1, LOC100507071, ERN2, ABHD10, CCDC117, SKA1, FAM86B3P, EPRS1, DNAJB11, DAAM1, STX12, METTL18, MSH3, CEP76,
SDHAF4, OIP5-AS1, ANKRD46, USP45, MTCP1, CALR, RMND5A, DHRS12, PIK3C2A, GLA, ARL17A, AUNIP, DNAJB13, RCC2, SNORA33, KAZN, AP4B1, PUM1, THADA, MAGT1, CAAP1, KLHL24, PLAA, RSBN1, NPIPA5,
RTN3, SBSPON, SNORA18, ZNF148, INHBE, HERC2P2, TEX9, ARL8A, MEX3C, TOP2B, ZNF699, LHPP, RBM44, GDPD3, EXTL3, SPHAR, COX20, ELAC1, LOC143188, SNORD77, TDRD3, EIF2A, EPB41, ZNF490, MIB1,
SRSF5, SEC22B, ADSS2, ELP4, RPS4X, ARL15, PTPN4, SNORA29, SLC35A5, SLC60A1, ALDH8A1, RBBP5, XPO7, PDIK1L, PBX4, ZNF189, TARS3, EXTL2, KDM1A, PRG4, SNORD101, ING4, TXNRD3, TIPRL, RNF187,
PPP1R2B, GHRL, DENND4C, ITGB1BP2, CHEK2, MED17, ACAD11, STXBP5L, RP2, C11orf16, MOSPD1, MED18, HNRNPCL1, LOC100130357, RNPEP, FGD4, RTCA, PLIN4, NXT2, ATP5F1A, MIR877, LOC648771, ZNF600, SNORA1, ITGAL,
SYCE2, SNORD69, ACVR1C, PNRC1, ZNF846, CCNG2, RALGPS1, OTUD3, MYH3, ARSK, SNORD35A, PGM2L1, ZBTB8A, ZNF266, TMEM41B, NFATC3, BEND3P3, MPI, ERMAP, SNORD20, LOC401320, SPG11, CYBA, LRRC58, SLC15A4,
YJEFN3, HAUS1, SDCCAG8, PCM1, ITGB8, PPP1R15B, GNMT, MPZL1, OSBPL9, C6orf163, COLQ, STARD4, LOC100507033, TSPAN14, ZBTB33, AHCYL1, SNORA48, AGO4, SNIP1, NUCKS1, IFI27L1, ST7-OT3, KCTD3, GSEC, GEMIN8,
RBFA, SERINC5, SREK1IP1, ZBTB24, TCEANC2, POLI, MTFMT, CORT, PAX6, ZXDC, TIMMDC1, CLN5, ZNF283, LDLRAP1, PIGH, MAP3K7CL
